# mitochondrial outer membrane fusion

Organism: Xenopus laevis
Source: Gene Ontology annotations
Aspect: biological process
Evidence codes: ISS sequence or structural similarity

The membrane organization process that joins two mitochondrial outer membranes to form a single membrane.

Genes annotated directly (2):
- nme3.L (NME/NM23 nucleoside diphosphate kinase 3 L homeolog): acts upstream of or within, ISS
- nme3.S (NME/NM23 nucleoside diphosphate kinase 3 S homeolog): acts upstream of or within, ISS

Identifier: GO:1990626
Synonyms: mitochondrion outer membrane fusion
Parent terms: is a outer mitochondrial membrane organization; part of mitochondrial fusion
